enterobactin synthetase complex
Escherichia coli K-12, Gene Ontology annotations

A multienzyme complex usually composed of four proteins, EntB, EntD, EntE and EntF. Plays a role in the enterobactin biosynthesis pathway.

Identifier: GO:0009366
Synonyms: enterochelin synthetase complex
Parent terms: is a intracellular protein-containing complex; is a catalytic complex
Aspect: cellular component
Evidence codes: IBA biological aspect of ancestor; IDA direct assay; IEA electronic annotation

Genes annotated directly (2):
- entD (phosphopantetheinyl transferase EntD): part of, IDA PMID:9485415; IEA
- entF (apo-serine activating enzyme): part of, IDA PMID:9485415; IBA
